regulation of mRNA metabolic process (GO:1903311)
Caenorhabditis elegans, WormEnrichr library GO Biological Process AutoRIF

Set type: genes linked to the term through PubMed papers that mention both

Genes (30):
gld-1 ssu-1 rpm-1 acr-19 glh-1 elt-2 sfa-1 sir-2.1 acr-16 fox-1 daf-16 hrde-1 daf-2 set-17 age-1 nhr-1 mrpl-36 cpb-1 puf-8 mls-1 aak-2 exc-7 cpb-3 fog-1 lig-4
mec-8 emb-4 fust-1 skn-1 pha-4
